Disease: cataract 11 multiple types
Species: Caenorhabditis elegans
Database: Alliance of Genome Resources disease annotations
Description: A cataract that has material basis in heterozygous mutation in the PITX3 gene on chromosome 10q24.
Identifier: DOID:0110249
Synonyms: CPP4; CTPP4; CTRCT11; posterior polar cataract 11; posterior polar cataract 11 with microphthalmia and neurodevelopmental abnormalities; posterior polar cataract 4
Parent terms: is a autosomal dominant disease; is a autosomal recessive disease; is a cataract
Evidence codes: IEA electronic annotation

Associated genes (1):
- unc-30 (Homeobox domain-containing protein;Homeobox protein unc-30): implicated via orthology, IEA based on PITX3 (Hsa)
